Organism: Caenorhabditis elegans
Source: Gene Ontology annotations
Aspect: biological process
Evidence codes: IBA biological aspect of ancestor; IEA electronic annotation

Genes annotated directly (1):
- hat-1 (Histone acetyltransferase type B catalytic subunit): involved in, IEA

Genes annotated directly: involved in, IBA (7):
dot-1.5, dot-1.1, sir-2.1, dot-1.4, D1053.2, dot-1.3, dot-1.2

GO term: subtelomeric heterochromatin formation
The compaction of chromatin into heterochromatin at the subtelomeric region.
Identifier: GO:0031509
Synonyms: chromatin silencing at telomere; heterochromatic silencing at telomere; subtelomeric heterochromatin assembly; subtelomeric silencing; telomere chromatin silencing; Telomere Position Effect
Parent terms: is a constitutive heterochromatin formation
